sought
Homo sapiens, Harmonizome dataset GeneRIF Biological Term Annotations

Set type: biological term
Association: gene-biological term associations from literature-supported statements describing functions of genes
Measurement: association by literature curation

Genes (32):
DRD2, DRD4, CLDN5, HOXA10, KRAS, BRCA1, NES, TP53, LPL, KCNA3, TPCN1, EZR, MICA, TNFRSF1B, CNR1, EGFR, NEWENTRY, SUPV3L1, CYP3A4, BRAF, LGR5, CDKL5, CYP17A1, HADH, KCNMA1,
ABCG8, ALCAM, INSR, MET, PAX8, AKT1, PNPT1
